# PMC10380946__F4

Organism: Homo sapiens
Source: Harmonizome dataset PFOCR Pathway Figure Associations 2024
Set type: pathway
Association: protein-pathway associations extracted from figures in published literature
Measurement: association by literature curation

Illustrates the apoptosis mechanisms triggered by DHA (Pathway Figure Optical Character Recognition, )

Genes (20):
APAF1, ATF4, ATF6, BAD, BID, CAT, EGFR, EIF2A, FADD, FAS, MTOR, OSGIN1, PTEN, SDC1, STAT3, TLR4, TNF, TRADD, XBP1, XIAP

Study: PMC10380946
Link: https://pfocr.wikipathways.org/figures/PMC10380946__F4.html
